Phenotype: abolished primary amine oxidase activity
Species: Schizosaccharomyces pombe
Database: PomBase single-locus phenotype annotations
Description: A molecular function phenotype in which primary amine oxidase activity is absent.
Identifier: FYPO:0004039
Synonyms: primary amine oxidase activity abolished
Parent terms: is a abolished catalytic activity; is a abnormal primary amine oxidase activity

Genes whose perturbation gives this phenotype (4):
- cao1 (Cu(2+) amine oxidase Cao1): cao1-H458A (amino_acid_mutation, Not assayed or wild type, Enzyme assay data) PMID:18723604; cao1delta (deletion, Enzyme assay data) PMID:24569997; cao1-H627A (amino_acid_mutation, Not assayed or wild type, Enzyme assay data) PMID:18723604; 1 more
- ctr4 (Cu(2+) transporter complex subunit Ctr4): ctr4delta (deletion, Enzyme assay data) PMID:18723604
- ctr5 (Cu transporter complex subunit Ctr5): ctr5delta (deletion, Enzyme assay data) PMID:18723604
- cuf1 (Cu-sensing transcription factor Cuf1): cuf1delta (deletion, Enzyme assay data) PMID:18723604
